transcription initiation-coupled chromatin remodeling
Bos taurus, Gene Ontology annotations

An epigenetic mechanism of regulation of gene expression that involves chromatin remodeling to capacitate gene expression by either modifying the chromatin fiber, the nucleosomal histones, or the DNA.

Identifier: GO:0045815
Synonyms: chromatin-mediated maintenance of transcription; epigenetic maintenance of chromatin in transcription-competent conformation; maintenance of chromatin in transcription-competent conformation; transciptional initiation-coupled chromatin remodeling; transcription initiation coupled chromatin remodeling; transcription initiation coupled chromatin remodelling
Parent terms: is a positive regulation of gene expression, epigenetic; part of transcription initiation at RNA polymerase II promoter
Child terms with annotated genes: positive regulation of gene expression via chromosomal CpG island demethylation (7)
Aspect: biological process
Evidence codes: IBA biological aspect of ancestor; IEA electronic annotation; ISS sequence or structural similarity

Genes annotated directly (5):
- USP21 (ubiquitin specific peptidase 21): involved in, ISS
- TRMT112 (tRNA methyltransferase activator subunit 11-2): involved in, ISS
- VPS72 (vacuolar protein sorting 72 homolog): involved in, ISS; IEA
- DPY30 (dpy-30 histone methyltransferase complex regulatory subunit): involved in, ISS; IEA
- WDR5 (WD repeat domain 5): involved in, IBA; ISS

Genes annotated directly: involved in, IEA (25):
RBBP5, SMARCA4, BRD7, KMT2A, WBP2, PHF2, SMARCB1, EP300, SMARCD1, CTCFL, GLYR1, RBM14, MYOCD, ARID5B, KDM5A, KAT8, FAM47E, ZNHIT1, ASH2L, SPHK2, MACROH2A1, PRMT3, KAT7, ATF2, NOC2L

Genes annotated directly: involved in, IBA (4):
- ATAD2B (ATPase family AAA domain containing 2B)
- MEN1 (menin 1)
- LOC100300042 (protein FAM47E)
- ATAD2 (ATPase family AAA domain containing 2)

Further genes annotated to more specific terms (7):
AICDA, APEX1, APOBEC1, APOBEC2, OGG1, TET1, TET2
